Organism: Caenorhabditis elegans
Source: WormEnrichr library GO Molecular Function AutoRIF
Set type: genes linked to the term through PubMed papers that mention both

Genes (38):
ajm-1, ash-2, cbp-1, ccar-1, cec-3, cep-1, dpy-21, dpy-27, dpy-30, egl-1, hpl-1, hpl-2, htz-1, lin-11, lin-12, lin-61, lsy-27, lys-4, mes-2, mes-3, mes-4, mes-6, metl-5, morc-1, prmt-5,
prmt-7, prmt-9, rbbp-5, rbr-2, rict-1, set-1, set-16, set-2, set-4, unc-4, utx-1, wdr-46, wdr-5.1

Set: histone methyltransferase activity (H3-K79 specific) (GO:0031151)
